Organism: Saccharomyces cerevisiae S288C
Source: Gene Ontology annotations
Aspect: biological process
Evidence codes: IDA direct assay

Genes annotated directly (1):
- DBR1 (RNA lariat debranching enzyme): involved in, IDA PMID:35459748

Further genes annotated to more specific terms (132):
- AAR2 (U5 snRNP complex subunit AAR2)
- BI3 (cytochrome b mRNA maturase bI3)
- BI4 (intron-encoded RNA maturase bI4)
- BRR1 (Brr1p)
- BRR2 (ATP-dependent RNA helicase BRR2)
- BUD13 (Bud13p)
- BUD31 (U2 snRNP complex subunit BUD31)
- CBC2 (nuclear cap-binding protein subunit CBC2)
- CBP2 (Cbp2p)
- CDC40 (Cdc40p)
- CEF1 (Cef1p)
- CLF1 (Clf1p)
- CUS1 (U2 snRNP complex subunit CUS1)
- CUS2 (U2 snRNP complex subunit CUS2)
- CWC15 (U2-type spliceosomal complex subunit CWC15)
- CWC2 (active spliceosome conformation promoter CWC2)
- CWC21 (U2-type spliceosomal complex subunit CWC21)
- CWC22 (U2-type spliceosomal complex subunit CWC22)
- CWC23 (U2-type spliceosomal complex subunit CWC23)
- CWC24 (U2-type spliceosomal complex subunit CWC24)
- CWC25 (U2-type spliceosomal complex subunit CWC25)
- CWC27 (putative peptidylprolyl isomerase CWC27)
- DBP2 (DEAD-box ATP-dependent RNA helicase DBP2)
- DED1 (DEAD-box ATP-dependent RNA helicase DED1)
- DIB1 (U4/U6-U5 snRNP complex subunit DIB1)
- DRN1 (Drn1p)
- ECM2 (Pre-mRNA-splicing factor ECM2)
- EXO84 (exocyst subunit EXO84)
- FAL1 (ATP-dependent RNA helicase FAL1)
- HSH155 (U2 snRNP complex subunit HSH155)
- HSH49 (U2 snRNP complex subunit HSH49)
- HUB1 (ubiquitin-like protein HUB1)
- IST3 (U2 snRNP complex subunit IST3)
- ISY1 (Isy1p)
- LEA1 (U2 snRNP complex subunit LEA1)
- LIN1 (U5 snRNP complex subunit LIN1)
- LOT5 (Lot5p)
- LSM2 (Sm-like protein LSM2)
- LSM3 (U4/U6-U5 snRNP complex subunit LSM3)
- LSM4 (U6 snRNA complex subunit LSM4)
- LSM5 (RNA-binding protein LSM5)
- LSM6 (U4/U6-U5 snRNP complex subunit LSM6)
- LSM7 (Sm-like protein LSM7)
- LSM8 (U4/U6-U5 snRNP complex subunit LSM8)
- LSR1 (ncRNA)
- LUC7 (Luc7p)
- MAK31 (Mak31p)
- MNE1 (Mne1p)
- MRN1 (Mrn1p)
- MRS1 (Mrs1p)
- MSL1 (U2 snRNP complex subunit MSL1)
- MSL5 (mRNA splicing protein MSL5)
- MSS116 (ATP-dependent RNA helicase)
- MSS18 (Mss18p)
- MUD1 (Mud1p)
- MUD2 (Mud2p)
- NAB2 (mRNA-binding protein NAB2)
- NAM2 (leucine--tRNA ligase NAM2)
- NAM8 (Nam8p)
- NPL3 (mRNA-binding protein NPL3)
- NTC20 (Ntc20p)
- NTR2 (Ntr2p)
- PET54 (Pet54p)
- PML1 (Pml1p)
- PRP11 (spliceosome assembly protein PRP11)
- PRP16 (DEAH-box RNA helicase PRP16)
- PRP18 (mRNA splicing protein PRP18)
- PRP19 (E3 ubiquitin-protein ligase PRP19)
- PRP2 (DEAH-box RNA-dependent ATPase PRP2)
- PRP21 (Prp21p)
- PRP22 (DEAH-box ATP-dependent RNA helicase PRP22)
- PRP24 (U6 snRNP complex subunit PRP24)
- PRP28 (mRNA splicing protein PRP28)
- PRP3 (U4/U6-U5 snRNP complex subunit PRP3)
- PRP31 (U4/U6-U5 snRNP complex subunit PRP31)
- PRP38 (U4/U6-U5 snRNP complex subunit PRP38)
- PRP39 (Prp39p)
- PRP4 (U4/U6-U5 snRNP complex subunit PRP4)
- PRP40 (snoRNA-splicing protein PRP40)
- PRP42 (mRNA splicing protein PRP42)
- PRP43 (DEAH-box ATP-dependent RNA helicase PRP43)
- PRP45 (mRNA splicing protein PRP45)
- PRP46 (mRNA splicing protein PRP46)
- PRP5 (DEAD-box RNA helicase PRP5)
- PRP6 (U4/U6-U5 snRNP complex subunit PRP6)
- PRP8 (U4/U6-U5 snRNP complex subunit PRP8)
- PRP9 (SF3a splicing factor complex subunit PRP9)
- RAT1 (ssRNA exonuclease RAT1)
- RDS3 (U2 snRNP complex subunit RDS3)
- RIM4 (Rim4p)
- RSE1 (U2 snRNP complex subunit RSE1)
- SAD1 (mRNA splicing protein SAD1)
- SKY1 (serine/threonine protein kinase SKY1)
- SLU7 (mRNA splicing protein SLU7)
- SMB1 (mRNA splicing protein SMB1)
- SMD1 (mRNA splicing protein SMD1)
- SMD2 (mRNA splicing protein SMD2)
- SMD3 (mRNA splicing protein SMD3)
- SME1 (mRNA splicing protein SME1)
- SMX2 (mRNA splicing protein SMX2)
- SMX3 (mRNA splicing protein SMX3)
- SNP1 (U1 snRNP complex subunit SNP1)
- SNR14 (ncRNA)
- SNR19 (ncRNA)
- SNR6 (ncRNA)
- SNR7-L (ncRNA)
- SNR7-S (ncRNA)
- SNT309 (Snt309p)
- SNU114 (U5 snRNP GTPase SNU114)
- SNU13 (RNA binding protein SNU13)
- SNU23 (U4/U6-U5 snRNP complex subunit SNU23)
- SNU56 (Snu56p)
- SNU66 (U4/U6-U5 snRNP complex subunit SNU66)
- SNU71 (Snu71p)
- SPP2 (spliceosome ATPase-activating subunit SPP2)
- SPP381 (U4/U6-U5 snRNP complex subunit SPP381)
- SPP382 (mRNA splicing protein SPP382)
- SPT5 (transcription elongation factor SPT5)
- SQS1 (Sqs1p)
- STO1 (Sto1p)
- SUB2 (ATP-dependent RNA helicase SUB2)
- SUV3 (ATP-dependent RNA helicase SUV3)
- SWT21 (Swt21p)
- SYF1 (mRNA splicing protein SYF1)
- SYF2 (Syf2p)
- THP3 (Thp3p)
- URN1 (Urn1p)
- USA1 (Usa1p)
- YHC1 (Yhc1p)
- YJR084W (uncharacterized protein)
- YJU2 (mRNA splicing protein YJU2)
- YSF3 (U2 snRNP complex subunit YSF3)

GO term: RNA splicing, via transesterification reactions
Splicing of RNA via a series of two transesterification reactions.
Identifier: GO:0000375
Parent terms: is a RNA splicing
Child terms with annotated genes: RNA splicing, via transesterification reactions with guanosine as nucleophile (10); RNA splicing, via transesterification reactions with bulged adenosine as nucleophile (124)
